Transcription factor: NANOGP8 (Nanog homeobox retrogene P8)
Species: Homo sapiens
Database: ChEA3 tissue library, liver
Content: genes co-expressed with the factor in samples of this tissue

Co-expressed genes (300):
SIRPD, CTD-2267D19.7, PSMB11, RP11-963H1.1, SERBP1P2, TRIM60P16, OR7E18P, ACE3P, CTD-2007F2.1, OR4D7P, RAB9AP4, RP1-172B20.6, DEFB106A, NTAN1P3, OR5BD1P, GS1-466O4.2, RP11-1072C15.7, OR7G3, XXBAC-BPG118E17.10, TRAV7, SPRR2G, RP4-576H24.2, ZNF619P1, RP11-412B14.2, RP11-220H4.2,
RP11-449J3.3, NTF6G, RP1-139D8.6, XPO6P1, FGFR3P5, RARRES2P5, RPL32P33, RP11-340I6.4, RP11-114H7.2, OFD1P18Y, SLC25A51P2, SNRPEP8, NDUFA5P1, RP11-93O17.1, FAM231A, BUB3P1, RP11-444B24.2, RP3-340H11.2, RP11-302F12.2, RP11-56P9.5, HAUS6P2, CLIC4P3, IPPKP1, ZNRF4, SEPTIN7P4,
RP11-405F3.2, AC008265.2, DEFB121, SUPT20HL1, RFPL4AP1, RP11-568G20.2, IGKV3D-25, NDUFB4P3, RP11-318I4.2, TET1P1, HIGD1AP5, GOLGA2P2Y, CTC-447K7.1, RP11-536C10.1, CTB-83J4.3, PRR13P7, RP11-641A6.8, HNRNPLP1, RP11-1277H1.3, RP11-498E11.2, NEFHP1, TRGVB, AC138517.5, TRAV39, TRBV6-7,
RP11-240E2.2, SDR9C7, OR10J9P, MNDA, TRAV27, OR6C7P, H3P41, RP3-520B18.1, C1DP2, RP11-30P21.2, BAK1P2, RP11-52B19.1, RPSAP3, RP11-293B20.2, YBX1P5, OR6R1P, RPL5P13, PRELID3BP1, PAX1, UQCRHP3, CLEC4A, RP1-102G20.2, RP11-471G13.2, OXGR1, SUMO1P1,
PCMTD1P1, RPS12P10, RP11-744K17.8, CTD-2509G16.1, RP11-191A15.2, ANKDD1B, RP11-638L3.4, RP11-742D12.1, RP11-320J16.1, HSPE1P14, CLUHP8, RP11-467L19.6, PES1P2, TRDV3, RP11-445N18.3, RPL23AP56, RP11-347H15.3, TRAV8-1, PGDP1, APOBEC3A, FCF1P6, AC093716.1, RP11-334E6.2, RPL14P5, KRT18P67,
IGLV3-13, NLRP13, TBL1YP1, NIFKP3, RP11-876N24.1, CCR12P, TBX22, RPS15AP27, AC060834.2, CKLF-CMTM1, CMTM2, RP11-216N21.2, AP1B1P1, SPEM2, RP11-46I8.4, OVOS2P, RGS18, RP4-673D20.6, HNRNPA3P1, RP13-672B3.5, GUCY2GP, SPMAP1, RAP2B, RP11-745I13.1, SNRPCP19,
RP1-66H9.1, SMIM18, MUPP, ACTR3BP3, ZNF438, MTCO3P10, PVALB, RD3L, KIF28P, P2RY12, VSTM1, RPSAP71, RP11-795A2.3, TRIM49C, LST1, TBC1D3P7, FCN1, ANAPC10P1, OST4, TMEM140, CAPSL, KB-1042C11.1, CTD-2545M3.6, RP11-106D4.3, NT5C3A,
RP11-334E6.4, RP11-44F14.1, GNAI2P1, RP11-44F14.4, CMTM1, TMSB4Y, RP11-753B7.2, LMOD3, CNST, RP11-368N21.1, MED12L, RP11-203M5.6, IL25, CCNB2P1, PRIMPOL, CLEC4D, RP11-74D7.1, RPSAP73, PDCD10, RP11-56H16.1, EDDM3CP, YPEL5, CDC14C, C12orf76, TGM6,
AGBL5, MTCYBP13, DADB-110M10.7, XXBAC-BPG32J3.19, ZNF705B, C19orf38, OR7E22P, NAT8B, CD300LF, CICP7, PILRA, RP11-368M16.10, FCGR3B, KRT72, RUBCNL, GLYATL2, S100Z, RP3-388M5.8, RPA1, DUX4L37, RP11-986G18.3, RP11-435P24.2, DEFB126, PROK2, RP4-682E18.1,
RP3-477M7.5, MIR1199, AC104306.1, MCCD1P1, TMEM50A, AC005094.2, RP11-509M23.1, EMC3, MEIS1, SIRPB1, RP11-368J22.2, SMPD4P1, OR5M8, ENKUR, ANP32CP, WHAMMP2, GNG11, AC011380.8, SRSF6, DYNLL1P2, STX7, DCLRE1A, ACRBP, FYB1, RP1-102E24.9,
WARS2P1, POU5F1P6, IGFL1P2, RBX1, CLEC12A, AL356053.1, ARL6IP5, RP11-409O11.3, OR13D3P, CPNE9, RGS10, MLH3, PCMTD1, RSU1P1, HERC2P10, CEACAMP3, EEF1DP6, SPATA31A1, CAVIN2, CD300E, TXNP1, AKAP19, CD52, IL17F, RPL9P33,
TPT1P4, EVI2A, TMEM40, AC136612.1, PXT1, DLEU7, BCL2A1, CCDC28A-AS1, H3C10, PPP1R2P5, RPL21P126, GNG8, GRAMD4P2, RP11-569D9.5, SMIM5, TLK1, GGTA1P, RBISP1, RP11-184C23.1, PIP4K2A, CARD16, RP11-275A14.1, C1orf185, STON2, TRAPPC3L
